Cardiomyocyte:Undefined
Homo sapiens, Enrichr library CellMarker Augmented 2021

Set type: marker genes of a cell type
Resource: http://biocc.hrbmu.edu.cn/CellMarker/

Genes (97):
CEP192, CCP110, BLTP1, MYO9A, UBR5, TTC21B, ALMS1, HELZ, ARFGEF1, RALGAPA1, PRP4K, CEP290, BRWD1, ZNF644, MYCBP2, ZMYM2, ANKRD36, MACF1, CLASP2, ZNF518A, ASH1L, TPR, RBM26, FRYL, UBR3,
CEP350, MGA, USP47, ZMYM4, AKAP11, BCLAF1, CHD9, REV3L, GIGYF2, TNKS, PHIP, CHD6, SMC5, SREK1, SHPRH, PEX1, ERCC6L2, PPIP5K2, RIF1, BPTF, PDS5B, CSPP1, TTBK2, KIDINS220, AKAP9,
BOD1L1, TAOK1, CENPC, ZNF638, UBN2, NEMF, ZNF292, TRIP11, SLF2, HECTD1, CEP295, KANSL1L, NHLRC2, PCM1, VPS13C, MATR3, NEK1, KRIT1, SBNO1, GOLGB1, MDN1, SMG1, USP34, PHF3, MTR,
DZIP3, TTC3, SENP6, ATRX, ANKRD26, GCC2, ANKRD17, BIRC6, PIKFYVE, SCAF8, ZNF451, RANBP2, UBR1, TRIP12, HOOK3, NIPBL, BDP1, MKLN1, KIAA0586, SCAF11, DMXL1, HERC1
